Organism: Homo sapiens
Source: Harmonizome dataset CCLE Cell Line Gene CNV Profiles
Set type: cell line
Association: gene-cell line associations by copy number variation of gene across cell lines
Measurement: copy number variation by microarray

High copy number (19):
NALCN-AS1, ABLIM2, ADCY10, ARHGAP8, UNC5C, PRR5-ARHGAP8, IGSF11, LILRB3, MIR1324, LILRA6, NCK2, PRKCB, DLG1, SELENOT, ZNF799, ZNF443, CCDC60, HLA-DQB1, GALNT15

Low copy number (247):
MCEE, RIDA, IVD, KNSTRN, DISP2, PHGR1, TMCO5A, CCDC9B, ANKRD63, PAK6-AS1, PAK6, PLCB2, RPUSD2, MRPL42P5, CHST14, BAHD1, RHOV, CHAC1, VPS18, DLL4, SPINT1, CHP1, OIP5-AS1, LTK, NDUFAF1,
HECA, ITPKA, RTF1, RPAP1, SCRT2, LINC00221, ZNRF3-AS1, FSIP2, ANKRD26, RNASE11, GJD2, ACTC1, LPCAT4, EMC4, NUTM1, PALM2AKAP2, PGBD4, EMC7, JMJD7, MIR4310, PLA2G4B, JMJD7-PLA2G4B, RAB27A, GREM1, SCG5,
ARHGAP11A, WHAMMP1, THBS1, TSLIG3B, BUB1B, SRP14, SRP14-DT, RASGRP1, LINC02694, RAD51, ZFYVE19, RMDN3, C15orf62, RAD51-AS1, GCHFR, DNAJC17, PPP1R14D, KNL1, INO80, EXD1, OIP5, NUSAP1, ZNF770, TYRO3, SRRM3,
PLS1, ZNRF3, THSD4, PRKDC, NOP10, ADA, EEA1, SLC12A6, ELL3, PIN4P1, SERF2, MIR1282, SERF2-C15ORF63, SERINC4, HYPK, LOC285692, TERB2, TMCO5B, MAP1A, GOLM2, PDIA3, CATSPER2P1, TUBGCP4, LCMT2, MAPDA,
EPB42, ZSCAN29, STARD9, CDAN1, TTBK2, HAUS2, LRRC57, SNAP23, ZNF106, CAPN3, LINC02915, GPR176, SPRED1, EIF3J-DT, EIF3J, CCDC32, CTDSPL2, ANP32AP1, MIR627, GANC, VPS39, TMEM87A, AQR, LOC145845, CSNK1A1P1,
MIR626, MIR211, MTMR10, FAN1, LOC283710, MIR4510, GTF2I, MIR3942, FBN3, RAB40C, DNAJC5, CHRM5, MAPKBP1, LOC100289656, AFG2B, GATM, SLC28A2, MFAP1, WDR76, DUOXA1, DUOX1, DUOXA2, DUOX2, FSIP1, TRIM69,
CCNDBP1, TMEM62, TGM7, UBR1, TP53BP1, SLC30A4, COXFA4L3, MIR147B, BMF, BLOC1S6, MGA, NSMCE3, KLF13, NCF1, GTF2IRD2, KATNBL1, SSH2, CFAP68, PLA2G4D, DPH6, FRMD5, MSRB2, WHAMMP2, HMGN2P46, SQOR,
TJP1, CDIN1, MEIS2, HERC2P10, ZFTRAF1, FAR1, ZNF28, PPIP5K1, TGM5, PATL2, SPG11, ZFPM2, RCAN2, PCP4, CKMT1B, SPTBN5, EIF2AK4, B2M, ZBTB20, AVEN, OTUD7A, PDCD6IPP2, GOLGA6L7, KIAA0753, TXNDC17,
MED31, HERC2, WDR27, SEMA6D, MYOF, ARHGAP19-SLIT1, FAM47E-STBD1, LSM8, DZIP3, EHD4, PLA2G4E, ARIH1, PTPRO, LINC00226, FAM47E, CHRNA7, APBA2, ARHGAP11B, GOLGA8T, TRIM49, CATSPER2, LOC100288637, ZNF462, POM121L8P, TRPM1,
FMN1, SHANK2, PLA2G4F, GABRG3, OCA2, STRC, LINC02249, CKMT1A, SLIT1, PATJ, SHF, DPH6-DT, TBC1D5, CYP4F12, CHRFAM7A, GLP2R, NKAIN2, HIBADH, IL1RAPL1, KANK4, SLC25A37, SORCS2

Gene set: DAUDI
A immortal human blood cell line cell that has the characteristics: Burkitt's lymphoma. Sensitive to lymphokine-activated killer cells but resistant to natural killer cells. Back up culture of ECA3011. (Cell Line Ontology, CLO_0050991)
